TG(20:4(5Z,8Z,11Z,14Z)/22:6(4Z,7Z,10Z,13Z,16Z,19Z)/18:4(6Z,9Z,12Z,15Z))
Homo sapiens, Harmonizome dataset HMDB Metabolites of Enzymes

Link: http://www.hmdb.ca/metabolites/HMDB54325
Set type: metabolite
Association: protein-metabolite associations by manual literature curation
Measurement: association by literature curation

Genes (34):
- DGAT1 (diacylglycerol O-acyltransferase 1)
- CPT2 (carnitine palmitoyltransferase 2)
- LIPG (lipase G, endothelial type)
- SLC27A1 (solute carrier family 27 member 1)
- LIPF (lipase F, gastric type)
- CD36 (CD36 molecule (CD36 blood group))
- LIPE (lipase E, hormone sensitive type)
- APOC3 (apolipoprotein C3)
- PNPLA3 (patatin like domain 3, 1-acylglycerol-3-phosphate O-acyltransferase)
- MGLL (monoglyceride lipase)
- PNLIPRP2 (pancreatic lipase related protein 2 (gene/pseudogene))
- MTTP (microsomal triglyceride transfer protein)
- CPT1A (carnitine palmitoyltransferase 1A)
- MOGAT3 (monoacylglycerol O-acyltransferase 3)
- LIPC (lipase C, hepatic type)
- APOA1 (apolipoprotein A1)
- PNPLA4 (patatin like domain 4, phospholipase and triacylglycerol lipase)
- CETP (cholesteryl ester transfer protein)
- PLB1 (phospholipase B1)
- PNLIPRP1 (pancreatic lipase related protein 1)
- LPL (lipoprotein lipase)
- APOA4 (apolipoprotein A4)
- APOA5 (apolipoprotein A5)
- LIPA (lipase A, lysosomal acid type)
- P4HB (prolyl 4-hydroxylase subunit beta)
- APOE (apolipoprotein E)
- MOGAT2 (monoacylglycerol O-acyltransferase 2)
- APOB (apolipoprotein B)
- CPT1B (carnitine palmitoyltransferase 1B)
- CEL (carboxyl ester lipase)
- PNLIP (pancreatic lipase)
- MOGAT1 (monoacylglycerol O-acyltransferase 1)
- DGAT2 (diacylglycerol O-acyltransferase 2)
- CES1 (carboxylesterase 1)
